MRPL40 (Saccharomyces cerevisiae): relations recorded in curated interaction databases

MRPL40 interacts with CCR4 (BioGRID) [PMID 29158339]; COX20 (BioGRID) [PMID 27550809]; MRPL1 (IntAct) [PMID 16554755]; MRPL10 (IntAct) [PMID 16554755, 24675956]; MRPL13 (IntAct/BioGRID) [PMID 20404317, 24675956]; MRPL15 (IntAct/BioGRID) [PMID 16554755, 24675956]; MRPL16 (IntAct) [PMID 24675956]; MRPL17 (IntAct) [PMID 24675956]; MRPL20 (IntAct) [PMID 24675956]; MRPL22 (IntAct) [PMID 24675956]; MRPL23 (IntAct) [PMID 24675956]; MRPL24 (IntAct/BioGRID) [PMID 16554755, 24675956]; MRPL27 (IntAct/BioGRID) [PMID 20404317, 21779004, 24675956]; MRPL28 (IntAct) [PMID 24675956]; MRPL3 (IntAct) [PMID 16554755, 24675956]; MRPL32 (IntAct) [PMID 24675956]; MRPL33 (IntAct) [PMID 24675956]; MRPL35 (IntAct) [PMID 24675956]; MRPL36 (IntAct) [PMID 21779004, 24675956]; MRPL38 (IntAct) [PMID 24675956]; MRPL39 (IntAct) [PMID 24675956]; MRPL4 (IntAct) [PMID 16554755, 21779004, 24675956]; MRPL49 (IntAct) [PMID 24675956]; MRPL50 (IntAct) [PMID 24675956]; MRPL51 (IntAct) [PMID 24675956].
MRPL40 interacts with MRPL9 (IntAct) [PMID 16554755, 24675956]; NAB2 (BioGRID) [PMID 19840948]; SSA2 (IntAct) [PMID 19536198].
MRPL40 is in a complex with MRPL1 (IntAct) [PMID 14681455, 25609543, 28154081]; MRPL10 (IntAct) [PMID 14681455, 25609543, 28154081]; MRPL11 (IntAct) [PMID 14681455, 25609543, 28154081]; MRPL13 (IntAct) [PMID 14681455, 25609543, 28154081]; MRPL15 (IntAct) [PMID 14681455, 25609543, 28154081]; MRPL16 (IntAct) [PMID 14681455, 25609543, 28154081]; MRPL17 (IntAct) [PMID 14681455, 25609543, 28154081]; MRPL19 (IntAct) [PMID 14681455, 25609543, 28154081]; MRPL20 (IntAct) [PMID 14681455, 25609543, 28154081]; MRPL22 (IntAct) [PMID 14681455, 25609543, 28154081]; MRPL23 (IntAct) [PMID 14681455, 25609543, 28154081]; MRPL24 (IntAct) [PMID 14681455, 25609543, 28154081]; MRPL27 (IntAct) [PMID 14681455, 25609543, 28154081]; MRPL28 (IntAct) [PMID 14681455, 25609543, 28154081]; MRPL3 (IntAct) [PMID 14681455, 25609543, 28154081]; MRPL32 (IntAct) [PMID 14681455, 25609543, 28154081]; MRPL33 (IntAct) [PMID 14681455, 25609543, 28154081]; MRPL35 (IntAct) [PMID 14681455, 25609543, 28154081]; MRPL36 (IntAct) [PMID 14681455, 25609543, 28154081]; MRPL37 (IntAct) [PMID 14681455, 25609543, 28154081]; MRPL38 (IntAct) [PMID 14681455, 25609543, 28154081]; MRPL39 (IntAct) [PMID 14681455, 25609543, 28154081]; MRPL4 (IntAct) [PMID 14681455, 25609543, 28154081]; MRPL44 (IntAct) [PMID 14681455, 25609543, 28154081]; MRPL49 (IntAct) [PMID 14681455, 25609543, 28154081].
MRPL40 is in a complex with MRPL50 (IntAct) [PMID 14681455, 25609543, 28154081]; MRPL51 (IntAct) [PMID 14681455, 25609543, 28154081]; MRPL9 (IntAct) [PMID 14681455, 25609543, 28154081].